T cell, Artery
Homo sapiens, CellMarker 2.0

Cell Ontology: CL:0000084
Papers: Systemic infections cause exaggerated local inflammation in atherosclerotic coronary arteries: clues to the triggering effect of acute infections on acute coronary syndromes. Texas Heart Institute journal 2007 (PMID 17420787) | Differential effects of estradiol on carotid artery inflammation when administered early versus late after surgical menopause. Menopause (New York, N.Y.) 2013 (PMID 23615645) | Brain large artery lymphocytic inflammation and Human Immunodeficiency Virus-related brain arterial remodeling. Journal of virology 2018 (PMID 29618649)
Tissue: Artery
Condition: normal

Marker genes (4):
- CD8A (CD8 subunit alpha): reported as CD8; experiment (PMID 23615645)
- CD3: experiment (PMID 17420787, 23615645, 29618649)
- CD4 (CD4 molecule): experiment (PMID 23615645)
- IL2RA (interleukin 2 receptor subunit alpha): reported as CD25; experiment (PMID 23615645)
